microRNA set: LRTM2
Species: Homo sapiens
Database: miEAA, NPInter mature

microRNAs (9):
- hsa-miR-1205
- hsa-miR-1263
- hsa-miR-1266-5p
- hsa-miR-185-3p
- hsa-miR-1909-3p
- hsa-miR-4280
- hsa-miR-4306
- hsa-miR-4315
- hsa-miR-609
